Organism: Homo sapiens
Source: Harmonizome dataset NURSA Protein Complexes
Set type: protein complex
Association: protein-protein complex associations by identification of protein in complex recovered using IP-MS
Measurement: protein complex by immuno-precipitation followed by mass spectrometry

Genes (330):
ABHD14B, ACTB, ACTBL2, ACTG1, ACTG2, ACTL6A, ADD1, AHCYL2, AHNAK, AHSA1, AIMP2, ALDOA, ANP32A, ANP32B, ANXA1, ANXA2, ANXA7, APEH, API5, ARCN1, ARFGAP3, ARHGAP1, ARHGEF2, ATG16L1, ATG3,
ATG5, ATXN10, BAG2, BAG6, BLOC1S4, C2CD4A, C4A, CAPG, CAPNS1, CAPRIN1, CAPZA1, CAPZB, CARMIL1, CCDC88A, CCT2, CCT3, CCT4, CCT5, CCT6A, CCT7, CCT8, CDC123, CDK2, CKAP5, CLIC1,
CLTC, CNOT1, CNOT9, COPZ1, CPAP, CPZ, CSE1L, CTNND1, CUL2, CUL4A, CUL5, DARS1, DCD, DDB1, DDX17, DDX19B, DDX20, DDX3X, DDX6, DIAPH1, DIAPH3, DNAAF5, DNM1L, DSG1, DSP,
DYNC1H1, EEF1A1, EEF1A2, EEF1D, EEF1G, EEF2, EFHD2, EIF2S1, EIF2S3, EIF3B, EIF3E, EIF3F, EIF3H, EIF3K, EIF3L, EIF3M, EIF4A1, EIF4A2, EIF4A3, EIF4G1, EIF4G2, ELP1, ELP2, ELP3, EML2,
EML4, ENO1, ENY2, EPRS1, ESD, EZR, FASN, FEN1, FHL3, FLYWCH2, FNBP4, FNDC11, FOXK1, FTH1, G3BP1, GAPDH, GAPVD1, GARS1, GBF1, GCN1, GDI2, GGA2, GLRX3, GPI, GPS1,
H2BC3, HAS1, HDLBP, HELLS, HNRNPK, HNRNPR, HNRNPU, HRNR, HSP90AA1, HSP90AB1, HSP90B1, HSPA1A, HSPA1B, HSPA1L, HSPA2, HSPA4, HSPA4L, HSPA5, HSPA6, HSPA8, HSPB1, HSPBP1, HSPD1, HUWE1, IGFBP3,
INF2, IPO5, IPO7, IPO8, IPO9, IQGAP1, KARS1, KATNA1, KATNB1, KIF11, KIF5A, KNL1, KPNA1, KPNA2, KPNA3, KPNA6, KPNB1, LARS1, LDHA, LDHB, LRRC40, MAGED2, MAP2K1, MAP2K2, MAP3K20,
MARS1, MCTP2, MFF, MINK1, MOB1A, MYL6, MYO1E, NACA, NADK, NAP1L4, NDRG1, NDRG3, NELFCD, NIBAN2, NMD3, NQO1, NSUN2, NUCLEOLIN, NUDC, NUP93, OTULIN, OXSR1, P4HB, PABPC4, PAK2,
PAK6, PBK, PCBP1, PCBP2, PCM1, PCMTD1, PDCD4, PDCD6, PDCD6IP, PDIA6, PDXDC1, PEBP1, PEG3, PFKL, PFKP, PGAM1, PGAM2, PGD, PGK1, PGK2, PHGDH, PKM, PLA2G4A, PLIN3, PLOD1,
PMVK, PPA1, PRDX1, PRDX2, PRDX4, PRDX6, PRKAR1B, PRKAR2A, PRKCSH, PSMA5, PSMC2, PSMD5, PSME3, PTBP1, PUM1, RAB13, RAB37, RAB3GAP2, RANGAP1, RARS1, RFC2, RFC4, RFC5, RIC8A, RNH1,
RPA1, RPA2, RPL7, RPL8, RPLP0, RRM2, RUFY1, RUVBL1, RUVBL2, S100P, SAR1B, SCRIB, SEC16A, SET, SH3GL1, SHC1, SMC2, SMC4, SNRPB2, SNX2, SNX3, SNX8, SPR, STAT3, STAT5B,
STIP1, STK4, SYNCRIP, TAGLN2, TAGLN3, TBC1D15, TCP1, TKT, TLN1, TNPO1, TP53TG5, TPD52, TPD52L2, TPI1, TPM3, TRIM21, TRIM28, TRIP13, TRUB1, TUBA1C, TUBA3E, TUBA4A, TUBB, TUBB2A, TUBB2B,
TUBB3, TUBB4B, TUBB6, TUBB7P, TXNRD1, UBA1, UBA5, UBA52, UBB, UBE2K, UBE2M, UBE2N, UBE2Z, UBXN7, USO1, VCL, VIM, VIPR1, VPS35, WNK1, WRNIP1, XPO1, XPO5, XRCC6, YKT6,
YWHAB, YWHAE, YWHAG, YWHAQ, YWHAZ

Gene list: BL1705 (PHB2)
